Phenotype: absent nucleus pulposus
Species: Mus musculus
Database: Mouse Genome Informatics, Mammalian Phenotype annotations of single-gene genotypes
Description: missing the notochord remnant normally found in the center of the intervertebral disc
Identifier: MP:0006393
Parent terms: is a abnormal nucleus pulposus morphology

Genes whose perturbation gives this phenotype (4):
- Cilk1 (ciliogenesis associated kinase 1): Cilk1<tm1.1Zfu>/Cilk1<tm1.1Zfu> PMID:29098359
- Ky (kyphoscoliosis peptidase): Ky<ky>/Ky<ky> PMID:6527158
- Mecom (MDS1 and EVI1 complex locus): Mecom<tm1Aspe>/Mecom<tm1Aspe> PMID:24316420
- Npr3 (natriuretic peptide receptor 3): Npr3<stri>/Npr3<stri> PMID:10468599
